Set: increased susceptibility to type i hypersensitivity reaction
Species: Mus musculus (genes given as human orthologs)
Database: Harmonizome dataset MPO Gene-Phenotype Associations
Description: greater likelihood of developing a response manifested by localized or generalized reaction that occurs immediately (minutes) after exposure to an antigen to which the person/animal was previously sensitized; it is IgE-mediated, and mast cell activation and degranulation are hallmarks (Mammalian Phenotype Ontology, MP_0005596)
Link: http://www.informatics.jax.org/searches/Phat.cgi?id=MP:0005596
Set type: phenotype
Association: gene-phenotype associations from phenotyping studies of knockout mice
Measurement: association by various assays depending on phenotype

Genes (33):
PIP5K1B, TRPM4, PTAFR, HPGDS, MME, PPIA, PLA2G4A, FCER2, LILRB4, IL4R, DUSP10, IL13, PTGES2, PTGDR2, PTGER3, TBXA2R, CISH, LPAR2, IGHG1, TNFRSF1A, RGS13, C3AR1, DUSP1, FYN, FCER1A,
FCGR2B, CD28, PTGES, CD300LF, IL25, ADORA2B, RGS3, MILR1
